Organism: Homo sapiens
Source: Enrichr library Rummagene signatures
Set type: gene sets mined from supplementary tables of open-access papers
Resource: https://rummagene.com/

Labelled up (15):
- KCNE4 (potassium voltage-gated channel subfamily E regulatory subunit 4)
- SIX3 (SIX homeobox 3)
- SCN2A (sodium voltage-gated channel alpha subunit 2)
- LSAMP (limbic system associated membrane protein)
- SHISAL1 (shisa like 1)
- SYNPO (synaptopodin)
- SPAG6 (sperm associated antigen 6)
- PON3 (paraoxonase 3)
- XKR4 (XK related 4)
- PDE10A (phosphodiesterase 10A)
- ANKRD34C (ankyrin repeat domain 34C)
- SMPDL3B (sphingomyelin phosphodiesterase acid like 3B)
- PRICKLE2 (prickle planar cell polarity protein 2)
- GPX3 (glutathione peroxidase 3)
- SGIP1 (SH3GL interacting endocytic adaptor 1)

Gene list: PMC7471622-mmc5.xlsx-up With Age Toddler adult-Table S5 Related To Figure 1D Lists Of Gene Sets That Were Found Up And Down Regulated During Beta Cell Maturation
Study: PMC7471622
